Organism: Homo sapiens
Source: Harmonizome dataset DISEASES Text-mining Gene-Disease Association Evidence Scores
Set type: disease
Association: gene-disease associations from automated text-mining of biomedical literature
Measurement: association by text-mining

Genes (83):
- VEGFA (vascular endothelial growth factor A)
- HTRA1 (HtrA serine peptidase 1)
- CFH (complement factor H)
- RAP2A (RAP2A, member of RAS oncogene family)
- CFHR4 (complement factor H related 4)
- PLEKHA1 (pleckstrin homology domain containing A1)
- F13B (coagulation factor XIII B chain)
- CFHR5 (complement factor H related 5)
- FZD4 (frizzled class receptor 4)
- PLAT (plasminogen activator, tissue type)
- CFB (complement factor B)
- SKIC2 (SKI2 subunit of superkiller complex)
- CFHR2 (complement factor H related 2)
- NELFE (negative elongation factor complex member E)
- PLA2G12A (phospholipase A2 group XIIA)
- VEGFB (vascular endothelial growth factor B)
- SEMA6A (semaphorin 6A)
- VLDLR (very low density lipoprotein receptor)
- PTPRB (protein tyrosine phosphatase receptor type B)
- CD200R1 (CD200 receptor 1)
- RAP1B (RAP1B, member of RAS oncogene family)
- PGF (placental growth factor)
- MANF (mesencephalic astrocyte derived neurotrophic factor)
- SERPING1 (serpin family G member 1)
- RNF34 (ring finger protein 34)
- CREM (cAMP responsive element modulator)
- RAP1GAP (RAP1 GTPase activating protein)
- KDR (kinase insert domain receptor)
- PHF12 (PHD finger protein 12)
- ELN (elastin)
- SERPINF1 (serpin family F member 1)
- ELOVL4 (ELOVL fatty acid elongase 4)
- TOMM40 (translocase of outer mitochondrial membrane 40)
- CD200 (CD200 molecule)
- DDIT4 (DNA damage inducible transcript 4)
- C2 (complement C2)
- RAP1A (RAP1A, member of RAS oncogene family)
- CCL24 (C-C motif chemokine ligand 24)
- ASPM (assembly factor for spindle microtubules)
- PRDM16 (PR/SET domain 16)
- VEGFD (vascular endothelial growth factor D)
- CFI (complement factor I)
- LAMB4 (laminin subunit beta 4)
- CDK11A (cyclin dependent kinase 11A)
- LRP5 (LDL receptor related protein 5)
- MERTK (MER proto-oncogene, tyrosine kinase)
- VIM (vimentin)
- EPAS1 (endothelial PAS domain protein 1)
- FLT1 (fms related receptor tyrosine kinase 1)
- FADS1 (fatty acid desaturase 1)
- KCTD5 (potassium channel tetramerization domain containing 5)
- C3 (complement C3)
- DKK3 (dickkopf Wnt signaling pathway inhibitor 3)
- CCR4 (C-C motif chemokine receptor 4)
- NHS (NHS actin remodeling regulator)
- TFG (trafficking from ER to golgi regulator)
- CSF2RA (colony stimulating factor 2 receptor subunit alpha)
- WIF1 (Wnt inhibitory factor 1)
- CETP (cholesteryl ester transfer protein)
- TLR3 (toll like receptor 3)
- HMOX2 (heme oxygenase 2)
- PDGFB (platelet derived growth factor subunit B)
- LIPC (lipase C, hepatic type)
- PDC (phosducin)
- ABCA1 (ATP binding cassette subfamily A member 1)
- RXRA (retinoid X receptor alpha)
- RRM2 (ribonucleotide reductase regulatory subunit M2)
- FGF1 (fibroblast growth factor 1)
- SCARB2 (scavenger receptor class B member 2)
- ANG (angiogenin)
- TPT1 (tumor protein, translationally-controlled 1)
- CD36 (CD36 molecule (CD36 blood group))
- CD46 (CD46 molecule)
- CRX (cone-rod homeobox)
- AMH (anti-Mullerian hormone)
- RPE (ribulose-5-phosphate-3-epimerase)
- PLEK (pleckstrin)
- RALA (RAS like proto-oncogene A)
- HAND1 (heart and neural crest derivatives expressed 1)
- SCARB1 (scavenger receptor class B member 1)
- FLT4 (fms related receptor tyrosine kinase 4)
- FGF4 (fibroblast growth factor 4)
- BEST1 (bestrophin 1)

Gene list: kuhnt-junius degeneration
